microRNA set: GO0007623 circadian rhythm
Species: Mus musculus
Database: miEAA, miRWalk GO mature

microRNAs (18):
- mmu-miR-340-5p
- mmu-miR-297a-5p
- mmu-miR-155-5p
- mmu-miR-122-5p
- mmu-miR-9-5p
- mmu-miR-136-5p
- mmu-miR-494-3p
- mmu-miR-26a-5p
- mmu-miR-16-5p
- mmu-miR-541-5p
- mmu-miR-15a-5p
- mmu-miR-19b-3p
- mmu-miR-425-5p
- mmu-miR-124-3p
- mmu-miR-30e-5p
- mmu-miR-142a-3p
- mmu-miR-149-5p
- mmu-miR-324-3p
